Organism: Saccharomyces cerevisiae S288C
Source: Saccharomyces Genome Database phenotype annotations

Genes whose perturbation gives this phenotype (3):
- YHC3 (amino acid transporter YHC3): null, classical genetics, low pH (pH 3.8) PMID:11053386
- BTN2 (Btn2p): null, classical genetics, low pH (pH 3.8) PMID:11053386
- HSP30 (Hsp30p): null, classical genetics, low pH (pH 3.8) PMID:11053386

Phenotype: acid pH resistance: decreased (sorbic acid)
Parent terms: is a acid pH resistance: decreased
